Organism: Homo sapiens
Source: MSigDB 2026.2.Hs, GO cellular component

Members (28):
SCN2A, SCN7A, UNC79, SCNN1G, SCN2B, SCN9A, SCN11A, SCNN1B, SCN1A, TRPM4, SCNN1D, SCN10A, UNC80, SCN8A, SCN3B, SCN5A, SCN4A, SCN4B, GRIK2, GRIK4, GRIK3, GRIK5, NALF1, SCNN1A, NALCN,
GRIK1, SCN3A, SCN1B

Set: GOCC_SODIUM_CHANNEL_COMPLEX
sodium channel complex
Exact source: GO:0034706
